Relations of Homo sapiens KDM1A in MSigDB transcription factor motif sets, through Pathway Commons

KDM1A has its expression controlled by NRF1; ZBTB14.